# USF2 (upstream transcription factor 2, c-fos interacting) (part 3 of 4)

Organism: Homo sapiens
Source: TFLink, small- and large-scale evidence

Targets, continued:
MS4A14, MS4A15, MS4A6A, MSANTD3, MSANTD4, MSH2, MSH3, MSH5, MSH6, MSI1, MSI2, MSL1, MSL2, MSL3, MSMO1, MSMP, MSN, MSRA, MSRB1, MSRB2, MSRB3, MST1, MST1R, MSTO1, MT-CO1,
MT-CO2, MT-CYB, MT-ND1, MT-ND2, MT-ND3, MT-ND4, MT-ND4L, MT-ND5, MT-ND6, MT1A, MT1G, MT1X, MT2A, MT3, MTA1, MTA2, MTA3, MTAP, MTARC2, MTBP, MTCH1, MTCH2, MTCL1, MTCL2, MTCP1,
MTDH, MTERF1, MTERF2, MTERF3, MTERF4, MTF1, MTF2, MTFMT, MTFP1, MTFR1, MTFR1L, MTFR2, MTG1, MTG2, MTHFD1, MTHFD1L, MTHFD2, MTHFD2L, MTHFR, MTHFS, MTHFSD, MTIF2, MTIF3, MTLN, MTM1,
MTMR1, MTMR10, MTMR12, MTMR14, MTMR2, MTMR3, MTMR4, MTMR7, MTMR8, MTMR9, MTNAP1, MTO1, MTOR, MTPAP, MTPN, MTR, MTRES1, MTREX, MTRF1, MTRF1L, MTRFR, MTRR, MTSS1, MTSS2, MTTP,
MTUS1, MTUS2, MTX1, MTX2, MTX3, MUC1, MUC12, MUC2, MUC3A, MUL1, MUS81, MUTYH, MVB12A, MVB12B, MVD, MVK, MVP, MX1, MX2, MXD1, MXD3, MXD4, MXI1, MXRA7, MXRA8,
MYADM, MYB, MYBBP1A, MYBL1, MYBL2, MYBPC2, MYBPHL, MYC, MYCBP, MYCBP2, MYCBPAP, MYCL, MYCN, MYD88, MYDGF, MYEF2, MYEOV, MYG1, MYH10, MYH14, MYH7B, MYH9, MYL11, MYL12A, MYL12B,
MYL2, MYL4, MYL5, MYL6, MYL6B, MYL7, MYLIP, MYLK, MYMK, MYNN, MYO10, MYO15A, MYO15B, MYO18A, MYO18B, MYO19, MYO1B, MYO1C, MYO1D, MYO1E, MYO1G, MYO5A, MYO5B, MYO5C, MYO6,
MYO7A, MYO7B, MYO9A, MYO9B, MYOC, MYOCOS, MYOM2, MYOM3, MYORG, MYPN, MYPOP, MYRF, MYRIP, MYSM1, MYT1L, MZB1, MZF1, MZT1, MZT2A, MZT2B, N4BP2, N4BP2L1, N4BP2L2, NAA10, NAA15,
NAA16, NAA20, NAA25, NAA30, NAA35, NAA38, NAA40, NAA50, NAA60, NAA80, NAAA, NAALADL1, NAB1, NAB2, NABP1, NABP2, NACA, NACAD, NACC1, NACC2, NADK, NADK2, NADSYN1, NAE1, NAF1,
NAGA, NAGK, NAGLU, NAGPA, NAGS, NAIF1, NALF2, NAMPT, NANOS1, NANOS3, NANP, NANS, NAP1L1, NAP1L4, NAP1L5, NAPA, NAPB, NAPEPLD, NAPG, NAPRT, NARF, NARS1, NARS2, NASP, NAT1,
NAT10, NAT14, NAT16, NAT9, NATD1, NAV1, NAV2, NAXD, NAXE, NBAS, NBDY, NBEA, NBEAL1, NBEAL2, NBL1, NBN, NBPF1, NBPF11, NBPF3, NBR1, NCALD, NCAN, NCAPD2, NCAPD3, NCAPG,
NCAPG2, NCAPH, NCAPH2, NCBP1, NCBP2, NCBP2AS2, NCBP3, NCDN, NCEH1, NCF2, NCK1, NCK2, NCKAP1, NCKAP1L, NCKAP5L, NCKIPSD, NCLN, NCOA1, NCOA2, NCOA3, NCOA4, NCOA5, NCOA6, NCOA7, NCOR1,
NCOR2, NCR3, NCR3LG1, NCS1, NCSTN, NDC1, NDC80, NDE1, NDEL1, NDFIP2, NDOR1, NDRG1, NDRG3, NDRG4, NDST1, NDST2, NDST3, NDUFA1, NDUFA10, NDUFA11, NDUFA12, NDUFA13, NDUFA2, NDUFA3, NDUFA5,
NDUFA6, NDUFA7, NDUFA8, NDUFA9, NDUFAB1, NDUFAF1, NDUFAF2, NDUFAF3, NDUFAF4, NDUFAF5, NDUFAF6, NDUFAF7, NDUFAF8, NDUFB1, NDUFB10, NDUFB11, NDUFB2, NDUFB3, NDUFB4, NDUFB5, NDUFB6, NDUFB7, NDUFB8, NDUFB9, NDUFC1,
NDUFC2, NDUFC2-KCTD14, NDUFS1, NDUFS2, NDUFS3, NDUFS4, NDUFS5, NDUFS6, NDUFS7, NDUFS8, NDUFV1, NDUFV2, NDUFV3, NECAB2, NECAB3, NECAP1, NECAP2, NECTIN1, NECTIN2, NECTIN3, NEDD1, NEDD4, NEDD4L, NEDD8, NEDD8-MDP1,
NEDD9, NEFM, NEGR1, NEIL2, NEIL3, NEK1, NEK10, NEK11, NEK2, NEK3, NEK4, NEK5, NEK6, NEK7, NEK8, NEK9, NELFA, NELFB, NELFCD, NELFE, NEMF, NEMP1, NEMP2, NENF, NEO1,
NES, NET1, NETO2, NEU1, NEU3, NEU4, NEURL1, NEURL1B, NEURL2, NEURL3, NEURL4, NEUROD1, NEUROD4, NEUROG1, NF1, NF2, NFASC, NFAT5, NFATC1, NFATC2IP, NFATC3, NFATC4, NFE2, NFE2L1, NFE2L2,
NFE2L3, NFIA, NFIB, NFIC, NFIL3, NFIX, NFKB1, NFKB2, NFKBIA, NFKBIB, NFKBID, NFKBIE, NFKBIL1, NFKBIZ, NFRKB, NFS1, NFU1, NFX1, NFXL1, NFYA, NFYB, NFYC, NGDN, NGEF, NGFR,
NGLY1, NGRN, NHEJ1, NHERF1, NHLRC1, NHLRC2, NHLRC3, NHLRC4, NHP2, NHS, NHSL1, NHSL3, NIBAN1, NIBAN2, NIBAN3, NICN1, NICOL1, NID1, NID2, NIF3L1, NIFK, NIM1K, NIN, NINJ1, NINJ2,
NINL, NIP7, NIPA1, NIPA2, NIPAL1, NIPAL2, NIPAL3, NIPBL, NIPSNAP1, NIPSNAP2, NIPSNAP3A, NISCH, NIT1, NIT2, NKAIN1, NKAIN4, NKAP, NKAPD1, NKD1, NKD2, NKIRAS1, NKIRAS2, NKPD1, NKRF, NKTR,
NKX1-2, NKX2-1, NKX2-3, NKX2-6, NKX3-1, NLE1, NLGN1, NLGN2, NLK, NLN, NLRC5, NLRP1, NLRP10, NLRP14, NLRX1, NMD3, NME1, NME2, NME3, NME4, NME5, NME6, NME7, NME9, NMNAT1,
NMNAT2, NMNAT3, NMRAL1, NMRK1, NMRK2, NMT1, NMT2, NMU, NMUR1, NNAT, NNT, NOA1, NOAZFP, NOB1, NOC2L, NOC3L, NOC4L, NOCT, NOD1, NOD2, NODAL, NOG, NOL10, NOL11, NOL12,
NOL3, NOL4, NOL4L, NOL6, NOL7, NOL8, NOL9, NOLC1, NOM1, NOP10, NOP14, NOP16, NOP2, NOP53, NOP56, NOP58, NOP9, NOPCHAP1, NOS1, NOS1AP, NOS3, NOSIP, NOSTRIN, NOTCH1, NOTCH3,
NOTCH4, NOTUM, NOX5, NOXA1, NOXO1, NPAS1, NPAS2, NPAT, NPB, NPBWR2, NPC1, NPC1L1, NPC2, NPDC1, NPEPL1, NPEPPS, NPFF, NPHP1, NPHP3, NPHP4, NPHS1, NPIPB2, NPL, NPLOC4, NPM1,
NPM2, NPM3, NPPA, NPPB, NPPC, NPR1, NPR2, NPR3, NPRL2, NPRL3, NPTN, NPTX1, NPTX2, NPW, NPY1R, NPY2R, NPY5R, NQO1, NQO2, NR0B2, NR1D1, NR1D2, NR1H2, NR1H3, NR1I2,
NR1I3, NR2C1, NR2C2, NR2C2AP, NR2E1, NR2F1, NR2F2, NR2F6, NR3C1, NR3C2, NR4A1, NR4A2, NR4A3, NR5A1, NR5A2, NR6A1, NRARP, NRAS, NRBF2, NRBP1, NRBP2, NRDC, NRDE2, NREP, NRF1,
NRG2, NRGN, NRIP1, NRIP2, NRIP3, NRL, NRM, NRN1, NRN1L, NRP1, NRP2, NRROS, NRSN2, NRXN1, NRXN2, NRXN3, NSA2, NSD1, NSD2, NSD3, NSDHL, NSFL1C, NSL1, NSMAF, NSMCE1,
NSMCE2, NSMCE3, NSMCE4A, NSMF, NSRP1, NSUN2, NSUN3, NSUN4, NSUN5, NSUN6, NSUN7, NT5C, NT5C1A, NT5C2, NT5C3A, NT5C3B, NT5DC1, NT5DC2, NT5DC3, NT5DC4, NT5M, NTAN1, NTAQ1, NTHL1, NTMT1,
NTNG1, NTNG2, NTPCR, NTRK1, NUAK2, NUB1, NUBP1, NUBP2, NUBPL, NUCB1, NUCB2, NUCKS1, NUCLEOLIN, NUDC, NUDCD1, NUDCD2, NUDCD3, NUDT1, NUDT10, NUDT11, NUDT13, NUDT14, NUDT15, NUDT16, NUDT16L1,
NUDT17, NUDT18, NUDT19, NUDT2, NUDT21, NUDT22, NUDT3, NUDT4, NUDT4B, NUDT5, NUDT6, NUDT7, NUDT8, NUDT9, NUF2, NUFIP1, NUFIP2, NUGGC, NUMA1, NUMB, NUMBL, NUP107, NUP133, NUP153, NUP155,
NUP160, NUP188, NUP205, NUP210, NUP214, NUP35, NUP37, NUP42, NUP43, NUP50, NUP54, NUP58, NUP62, NUP62CL, NUP85, NUP88, NUP93, NUP98, NUPR1, NUS1, NUSAP1, NUTF2, NUTM1, NVL, NWD1,
NXF1, NXF5, NXN, NXPE3, NXPH1, NXPH3, NXT1, NXT2, NYAP1, NYNRIN, OAF, OARD1, OAS1, OAT, OAZ1, OAZ2, OAZ3, OBI1, OBP2A, OBSCN-AS1, OBSL1, OCC1, OCEL1, OCIAD1, OCIAD2,
OCLN, ODAD1, ODAD3, ODAD4, ODC1, ODF2, ODF2L, ODR4, OFD1, OGA, OGDH, OGDHL, OGFOD1, OGFOD2, OGFOD3, OGFR, OGFRL1, OGG1, OGT, OIP5, OLA1, OLFM1, OLFM2, OLFML2A, OLFML2B,
OLIG1, OLR1, OMA1, ONECUT2, ONECUT3, OOSP3, OPA1, OPA3, OPLAH, OPN3, OPN5, OPRD1, OPRL1, OPTN, OR13J1, OR1K1, OR2V2, OR51D1, OR8D1, ORAI1, ORAI2, ORAI3, ORC1, ORC2, ORC3,
ORC4, ORC5, ORC6, ORMDL1, ORMDL2, ORMDL3, OS9, OSBP, OSBP2, OSBPL10, OSBPL11, OSBPL1A, OSBPL2, OSBPL3, OSBPL5, OSBPL6, OSBPL7, OSBPL8, OSBPL9, OSCAR, OSCP1, OSER1, OSGEP, OSGEPL1, OSGIN1,
OSGIN2, OSM, OSR2, OST4, OSTC, OSTF1, OSTM1, OTOP2, OTUB1, OTUB2, OTUD1, OTUD3, OTUD4, OTUD5, OTUD6B, OTUD7A, OTUD7B, OTULIN, OTX1, OVCA2, OXA1L, OXLD1, OXNAD1, OXR1, OXSM,
OXSR1, OXTR, P2RX1, P2RX4, P2RX5, P2RX6, P2RX7, P2RY2, P2RY6, P2RY8, P3H1, P3H2, P3H3, P3H4, P4HA1, P4HA2, P4HA3, P4HB, P4HTM, PA2G4, PAAF1, PAAT, PABIR1, PABIR2, PABIR3,
PABPC1, PABPC1L, PABPC4, PABPN1, PACC1, PACRG, PACRGL, PACS1, PACS2, PACSIN2, PACSIN3, PADI2, PADI4, PADI6, PAEP, PAF1, PAFAH1B1, PAFAH1B2, PAFAH1B3, PAFAH2, PAGE2, PAGE4, PAGE5, PAGR1, PAH,
PAICS, PAIP1, PAIP2, PAIP2B, PAK1, PAK1IP1, PAK2, PAK3, PAK4, PAK6, PALB2, PALD1, PALLD, PALM, PALM2AKAP2, PALM3, PALMD, PALS1, PALS2, PAM, PAM16, PAN2, PAN3, PANK1, PANK2,
PANK3, PANK4, PANX1, PAOX, PAPLN, PAPOLA, PAPOLG, PAPPA, PAPSS1, PAPSS2, PAQR3, PAQR4, PAQR5, PAQR7, PAQR9, PARD3, PARD6A, PARD6B, PARD6G, PARG, PARK7, PARL, PARM1, PARN, PARP1,
PARP10, PARP11, PARP12, PARP14, PARP15, PARP16, PARP2, PARP3, PARP4, PARP6, PARP9, PARPBP, PARS2, PARVA, PARVB, PARVG, PASK, PATL1, PATL2, PATZ1, PAWR, PAX6, PAX8, PAXBP1, PAXIP1,
PAXX, PBDC1, PBK, PBLD, PBRM1, PBX1, PBX3, PBX4, PBXIP1, PC, PCARE, PCBD1, PCBD2, PCBP1, PCBP2, PCBP3, PCBP4, PCCA, PCCB, PCDH1, PCDH12, PCDH9, PCDHA12, PCDHAC1, PCDHAC2,
PCDHGA11, PCDHGB1, PCDHGB3, PCDHGB6, PCDHGC3, PCED1A, PCED1B, PCF11, PCGF1, PCGF2, PCGF3, PCGF5, PCGF6, PCID2, PCIF1, PCK1, PCK2, PCLAF, PCLO, PCM1, PCMT1, PCMTD1, PCMTD2, PCNA, PCNP,
PCNT, PCNX1, PCNX3, PCNX4, PCOLCE, PCSK4, PCSK5, PCSK6, PCSK7, PCSK9, PCTP, PCYOX1L, PCYT1A, PCYT1B, PCYT2, PDAP1, PDCD1, PDCD10, PDCD11, PDCD1LG2, PDCD2, PDCD2L, PDCD4, PDCD5, PDCD6,
PDCD6IP, PDCD7, PDCL, PDCL3, PDE11A, PDE12, PDE1B, PDE2A, PDE3A, PDE3B, PDE4A, PDE4B, PDE4C, PDE4D, PDE5A, PDE6B, PDE6D, PDE6G, PDE7A, PDE7B, PDE8A, PDE8B, PDE9A, PDF, PDGFA,
PDGFB, PDGFC, PDGFRA, PDGFRB, PDHA1, PDHB, PDHX, PDIA2, PDIA3, PDIA4, PDIA5, PDIA6, PDIK1L, PDK1, PDK2, PDK3, PDLIM2, PDLIM5, PDLIM7, PDP1, PDP2, PDPK1, PDPR, PDRG1, PDS5A,
PDS5B, PDSS1, PDSS2, PDX1, PDXDC1, PDXK, PDXP, PDZD2, PDZD7, PDZD8, PDZD9, PDZK1, PDZK1IP1, PDZRN3, PEA15, PEAK1, PEAK3, PEBP1, PEBP4, PECR, PEDS1, PEDS1-UBE2V1, PEF1, PEG3, PELI1,
PELI2, PELI3, PELO, PELP1, PEMT, PEPD, PER1, PER2, PER3, PES1, PET100, PET117, PEX1, PEX10, PEX11A, PEX11B, PEX11G, PEX12, PEX13, PEX14, PEX16, PEX19, PEX2, PEX26, PEX3,
PEX39, PEX5, PEX6, PEX7, PF4, PFAS, PFDN1, PFDN2, PFDN4, PFDN5, PFDN6, PFKFB2, PFKFB3, PFKFB4, PFKL, PFKM, PFKP, PFN1, PFN2, PFN3, PFN4, PGAM1, PGAM2, PGAM5, PGAP2,
PGAP3, PGAP4, PGAP6, PGBD2, PGBD3, PGBD4, PGBD5, PGC, PGCKA1, PGD, PGGT1B, PGK1, PGLS, PGM1, PGM2, PGM2L1, PGM3, PGP, PGPEP1, PGR, PGRMC1, PGRMC2, PGS1, PHACTR1, PHACTR2,
PHACTR4, PHAF1, PHAX, PHB1, PHB2, PHC1, PHC2, PHC3, PHETA1, PHF1, PHF10, PHF11, PHF12, PHF13, PHF14, PHF19, PHF2, PHF20, PHF20L1, PHF21A, PHF21B, PHF23, PHF24, PHF3, PHF5A,
PHF6, PHF7, PHF8, PHGDH, PHIP, PHKB, PHKG1, PHKG2, PHLDA1, PHLDA2, PHLDA3, PHLDB1, PHLDB3, PHLPP1, PHLPP2, PHOSPHO1, PHOSPHO2, PHPT1, PHRF1, PHTF1, PHTF2, PHYH, PHYHD1, PHYHIP, PHYKPL,
PI4K2A, PI4K2B, PI4KA, PI4KB, PIAS1, PIAS2, PIAS3, PIAS4, PIBF1, PICALM, PICK1, PIDD1, PIERCE1, PIERCE2, PIEZO1, PIEZO2, PIF1, PIGA, PIGB, PIGBOS1, PIGC, PIGF, PIGG, PIGH, PIGK,
PIGL, PIGM, PIGN, PIGO, PIGP, PIGQ, PIGR, PIGS, PIGT, PIGU, PIGV, PIGW, PIGX, PIGZ, PIH1D1, PIH1D2, PIK3AP1, PIK3C2A, PIK3C2B, PIK3C3, PIK3CA, PIK3CB, PIK3CD, PIK3IP1, PIK3R1,
PIK3R2, PIK3R3, PIK3R4, PIKFYVE, PILRA, PIM1, PIM2, PIM3, PIMREG, PIN1, PINK1, PINLYP, PINX1, PIP4K2A, PIP4K2B, PIP4K2C, PIP4P1, PIP4P2, PIP5K1A, PIP5K1B, PIP5K1C, PIP5KL1, PIPOX, PIR, PISD,
PITHD1, PITPNA, PITPNB, PITPNC1, PITPNM1, PITPNM2, PITPNM3, PITRM1, PITX1, PITX3, PIWIL2, PIWIL4, PJA1, PJA2, PJVK, PKD1, PKD1L2, PKD2, PKD2L1, PKD2L2, PKDCC, PKHD1L1, PKIA, PKIB, PKIG,
PKLR, PKM, PKMYT1, PKN1, PKN2, PKN3, PKNOX1, PKP3, PKP4, PLA2G12A, PLA2G15, PLA2G3, PLA2G4B, PLA2G4C, PLA2G4D, PLA2G4F, PLA2G6, PLA2G7, PLAA, PLAAT1, PLAAT2, PLAAT3, PLAAT4, PLAC8, PLAG1,
PLAGL1, PLAGL2, PLAT, PLAU, PLAUR, PLB1, PLBD1, PLBD2, PLCB1, PLCB2, PLCB3, PLCB4, PLCD1, PLCD3, PLCG1, PLCG2, PLCH1, PLCL1, PLCL2, PLCXD1, PLCXD2, PLD1, PLD2, PLD3, PLD4,
PLD6, PLEC, PLEK, PLEK2, PLEKHA1, PLEKHA2, PLEKHA3, PLEKHA4, PLEKHA6, PLEKHA7, PLEKHA8, PLEKHB1, PLEKHB2, PLEKHF1, PLEKHF2, PLEKHG2, PLEKHG4, PLEKHG5, PLEKHG6, PLEKHH1, PLEKHH2, PLEKHH3, PLEKHJ1, PLEKHM1, PLEKHM2,
PLEKHM3, PLEKHN1, PLEKHO1, PLEKHO2, PLGRKT, PLIN2, PLIN3, PLIN4, PLIN5, PLK1, PLK2, PLK3, PLK4, PLK5, PLOD1, PLOD2, PLOD3, PLPBP, PLPP1, PLPP2, PLPP4, PLPP5, PLPP6, PLPP7, PLPPR2,
PLPPR3, PLRG1, PLS1, PLS3, PLSCR1, PLSCR2, PLSCR3, PLSCR4, PLTP, PLVAP, PLXDC1, PLXDC2, PLXNA2, PLXNA3, PLXNB1, PLXNB2, PLXNB3, PLXNC1, PLXND1, PM20D2, PMAIP1, PMEL, PMF1, PMFBP1, PML,
PMM1, PMM2, PMP22, PMPCA, PMPCB, PMS1, PMS2, PMVK, PNCK, PNISR, PNKD, PNKP, PNLIPRP2, PNMA1, PNMA2, PNMA3, PNMA8A, PNMT, PNN, PNO1, PNOC, PNP, PNPLA2, PNPLA4, PNPLA6,
PNPLA7, PNPLA8, PNPO, PNPT1, PNRC1, PNRC2, POC1A, POC1B, POC1B-GALNT4, POC5, PODNL1, PODXL2, POFUT1, POFUT2, POFUT3, POFUT4, POGK, POGLUT1, POGLUT2, POGLUT3, POGZ, POLA1, POLA2, POLB, POLD1,
POLD2, POLD3, POLD4, POLDIP2, POLDIP3, POLE, POLE2, POLE3, POLE4, POLG, POLG2, POLH, POLI, POLK, POLL, POLM, POLN, POLQ, POLR1A, POLR1B, POLR1C, POLR1D, POLR1E, POLR1F, POLR1G,
POLR1H, POLR2A, POLR2B, POLR2C, POLR2D, POLR2E, POLR2F, POLR2G, POLR2H, POLR2I, POLR2J, POLR2J3, POLR2K, POLR2L, POLR2M, POLR3A, POLR3B, POLR3C, POLR3D, POLR3E, POLR3F, POLR3G, POLR3GL, POLR3H, POLR3K,
POLRMT, POM121, POM121C, POM121L2, POMGNT1, POMGNT2, POMK, POMP, POMT1, POMT2, PON1, PON2, PON3, POP1, POP4, POP5, POP7, POPDC2, POR, PORCN, POT1, POTEF, POU2AF1, POU2F1, POU2F2,
POU3F1, POU3F2, POU6F1, PPA1, PPA2, PPAN, PPARA, PPARD, PPARG, PPARGC1A, PPARGC1B, PPAT, PPCDC, PPCS, PPDPF, PPEF1, PPEF2, PPFIA1, PPFIA3, PPFIA4, PPFIBP1, PPFIBP2, PPHLN1, PPIA, PPIB,
PPIC, PPID, PPIE, PPIF, PPIG, PPIH, PPIL1, PPIL2, PPIL3, PPIL4, PPIL6, PPIP5K2, PPM1A, PPM1B, PPM1D, PPM1E, PPM1F, PPM1G, PPM1H, PPM1J, PPM1K, PPM1L, PPM1M, PPM1N, PPME1,
PPOX, PPP1CA, PPP1CB, PPP1CC, PPP1R10, PPP1R11, PPP1R12A, PPP1R12B, PPP1R12C, PPP1R13B, PPP1R13L, PPP1R14A, PPP1R14B, PPP1R14C, PPP1R14D, PPP1R15A, PPP1R15B, PPP1R16A, PPP1R18, PPP1R1C, PPP1R2, PPP1R21, PPP1R26, PPP1R27, PPP1R35,
PPP1R36, PPP1R37, PPP1R3B, PPP1R3C, PPP1R3D, PPP1R3E, PPP1R3F, PPP1R42, PPP1R7, PPP1R8, PPP1R9A, PPP1R9B, PPP2CA, PPP2CB, PPP2R1A, PPP2R1B, PPP2R2A, PPP2R2B, PPP2R2C, PPP2R2D, PPP2R3B, PPP2R3C, PPP2R5A, PPP2R5B, PPP2R5C,
PPP2R5D, PPP2R5E, PPP3CA, PPP3CB, PPP3CC, PPP3R1, PPP4C, PPP4R1, PPP4R2, PPP4R3A, PPP4R3B, PPP4R4, PPP5C, PPP5D1P, PPP6C, PPP6R1, PPP6R2, PPP6R3, PPRC1, PPT1, PPT2, PPTC7, PPWD1, PQBP1, PRADC1,
PRAF2, PRAG1, PRAME, PRAP1, PRC1, PRCC, PRCD, PRCP, PRDM1, PRDM10, PRDM11, PRDM15, PRDM16, PRDM2, PRDM4, PRDM8, PRDX1, PRDX2, PRDX3, PRDX4, PRDX5, PRDX6, PREB, PRELID1, PRELID2,
PRELID3A, PRELID3B, PREP, PREPL, PREX1, PRH1, PRICKLE1, PRICKLE2, PRICKLE3, PRICKLE4, PRIM1, PRIM2, PRIMA1, PRIMPOL, PRKAA1, PRKAB1, PRKACA, PRKACB, PRKAG1, PRKAG2, PRKAR1A, PRKAR1B, PRKAR2A, PRKAR2B, PRKCA,
PRKCB, PRKCE, PRKCG, PRKCH, PRKCI, PRKCQ, PRKCSH, PRKCZ, PRKD1, PRKD2, PRKD3, PRKDC, PRKG1, PRKG2, PRKN, PRKRA, PRKRIP1, PRLR, PRM2, PRMT1, PRMT2, PRMT2IP, PRMT3, PRMT5, PRMT6,
PRMT7, PRMT9, PRNP, PROC, PROCA1, PROCR, PROK2, PROKR1, PRORP, PROS1, PROSER1, PROSER2, PROSER3, PROZ, PRP4K, PRPF18, PRPF19, PRPF3, PRPF31, PRPF38A, PRPF38B, PRPF39, PRPF4, PRPF40A, PRPF40B,
PRPF6, PRPF8, PRPH, PRPS1, PRPSAP1, PRPSAP2, PRR11, PRR12, PRR13, PRR14, PRR14L, PRR15, PRR16, PRR18, PRR22, PRR29, PRR3, PRR4, PRR5, PRR5-ARHGAP8, PRR5L, PRR7, PRRC1, PRRC2A, PRRC2B,
PRRC2C, PRRG1, PRRG2, PRRG3, PRRG4, PRRT1, PRRT2, PRRT3, PRRX2, PRSS12, PRSS21, PRSS27, PRSS41, PRSS42P, PRSS45P, PRSS48, PRSS50, PRSS51, PRSS56, PRTFDC1, PRTG, PRUNE1, PRUNE2, PRXL2A, PRXL2B,
PRXL2C, PSAP, PSAPL1, PSAT1, PSCA, PSD, PSD3, PSD4, PSEN1, PSEN2, PSENEN, PSG1, PSG4, PSG6, PSIP1, PSKH1, PSMA1, PSMA2, PSMA3, PSMA4, PSMA5, PSMA6, PSMA7, PSMB1, PSMB10,
PSMB3, PSMB4, PSMB5, PSMB6, PSMB7, PSMB8, PSMB9, PSMC1, PSMC2, PSMC3, PSMC3IP, PSMC4, PSMC5, PSMC6, PSMD1, PSMD10, PSMD11, PSMD12, PSMD13, PSMD14, PSMD2, PSMD3, PSMD4, PSMD5, PSMD6,
PSMD7, PSMD8, PSMD9, PSME1, PSME2, PSME3, PSME3IP1, PSME4, PSMF1, PSMG1, PSMG2, PSMG3, PSMG4, PSORS1C1, PSPC1, PSPH, PSRC1, PSTK, PSTPIP1, PSTPIP2, PTAR1, PTBP1, PTBP2, PTBP3, PTCD1,
PTCD2, PTCD3, PTCH1, PTCH2, PTCHD4, PTDSS1, PTDSS2, PTEN, PTER, PTGDS, PTGER1, PTGER2, PTGER3, PTGER4, PTGES, PTGES2, PTGES3, PTGES3L, PTGR1, PTGR2, PTGR3, PTGS1, PTGS2, PTK2, PTK2B,
PTK6, PTK7, PTMA, PTMS, PTOV1, PTP4A1, PTP4A2, PTP4A3, PTPA, PTPDC1, PTPMT1, PTPN1, PTPN11, PTPN12, PTPN13, PTPN18, PTPN2, PTPN21, PTPN22, PTPN23, PTPN4, PTPN6, PTPN7, PTPN9, PTPRA,
PTPRCAP, PTPRD, PTPRE, PTPRF, PTPRG, PTPRH, PTPRK, PTPRM, PTPRN, PTPRN2, PTPRS, PTPRU, PTRH1, PTRH2, PTRHD1, PTS, PTTG1, PTTG1IP, PUF60, PUM1, PUM2, PUM3, PURA, PURB, PURG,
PUS1, PUS3, PUS7, PUS7L, PUSL1, PVR, PVRIG, PWP1, PWWP2A, PWWP2B, PWWP3A, PXDC1, PXK, PXMP2, PXMP4, PXN, PXT1, PXYLP1, PYCARD, PYCR1, PYCR2, PYCR3, PYGB, PYGO1, PYGO2,
PYM1, PYROXD1, PYROXD2, PYURF, PYY, QARS1, QDPR, QKI, QNG1, QPCT, QPCTL, QRFP, QRICH1, QRSL1, QSER1, QSOX1, QSOX2, QTGAL, QTMAN, QTRT1, QTRT2, R3HCC1, R3HCC1L, R3HDM1, R3HDM2,
R3HDML, RAB10, RAB11A, RAB11B, RAB11FIP1, RAB11FIP2, RAB11FIP3, RAB11FIP4, RAB11FIP5, RAB12, RAB13, RAB14, RAB17, RAB18, RAB19, RAB1A, RAB1B, RAB20, RAB21, RAB22A, RAB23, RAB24, RAB26, RAB27A, RAB27B,
RAB28, RAB29, RAB2A, RAB2B, RAB30, RAB31, RAB32, RAB33A, RAB33B, RAB34, RAB35, RAB36, RAB37, RAB39A, RAB39B, RAB3A, RAB3B, RAB3C, RAB3D, RAB3GAP1, RAB3GAP2, RAB3IL1, RAB40B, RAB40C, RAB42,
RAB43, RAB4A, RAB4B, RAB5A, RAB5B, RAB5C, RAB5IF, RAB6A, RAB6B, RAB7A, RAB8A, RAB8B, RAB9A, RAB9B, RABAC1, RABEP1, RABEP2, RABEPK, RABGAP1, RABGAP1L, RABGEF1, RABGGTA, RABGGTB, RABIF, RABL2A,
RABL2B, RABL3, RABL6, RAC1, RAC3, RACGAP1, RACK1, RAD1, RAD17, RAD18, RAD21, RAD23A, RAD23B, RAD50, RAD51, RAD51AP1, RAD51AP2, RAD51B, RAD51C, RAD51D, RAD52, RAD54B, RAD54L, RAD9A, RAD9B,
RADIL, RADX, RAE1, RAET1G, RAF1, RAG1, RAG2, RAI1, RAI14, RALA, RALB, RALBP1, RALGAPA1, RALGAPA2, RALGAPB, RALGDS, RALGPS1, RALGPS2, RALY, RALYL, RAMAC, RAMP1, RAMP2, RAN, RANBP1,
RANBP10, RANBP17, RANBP2, RANBP3, RANBP6, RANBP9, RANGAP1, RANGRF, RAP1A, RAP1B, RAP1GAP, RAP1GAP2, RAP1GDS1, RAP2A, RAP2B, RAP2C, RAPGEF1, RAPGEF2, RAPGEF3, RAPGEF4, RAPGEF6, RAPGEFL1, RAPH1, RAPSN, RARA,
RARG, RARRES1, RARS1, RARS2, RASA1, RASA2, RASA4, RASA4B, RASAL1, RASAL2, RASAL3, RASD1, RASD2, RASGEF1A, RASGEF1B, RASGEF1C, RASGRF1, RASGRF2, RASGRP1, RASGRP2, RASGRP3, RASIP1, RASL10B, RASL11A, RASL11B,
RASSF1, RASSF10, RASSF2, RASSF4, RASSF5, RASSF7, RASSF8, RAVER2, RB1, RB1CC1, RBAK, RBAK-RBAKDN, RBBP4, RBBP5, RBBP6, RBBP7, RBBP8, RBBP8NL, RBBP9, RBCK1, RBFA, RBFOX2, RBIS, RBKS, RBL1,
RBL2, RBM10, RBM11, RBM12, RBM12B, RBM14, RBM15, RBM15B, RBM17, RBM18, RBM19, RBM22, RBM23, RBM24, RBM25, RBM26, RBM27, RBM28, RBM3, RBM33, RBM34, RBM38, RBM39, RBM4, RBM41,
RBM42, RBM43, RBM45, RBM47, RBM48, RBM4B, RBM5, RBM6, RBM7, RBM8A, RBMS1, RBMX, RBMX2, RBMXL1, RBP5, RBP7, RBPJ, RBPMS, RBSN, RBX1, RC3H1, RC3H2, RCAN1, RCAN3, RCBTB1,
RCBTB2, RCC1, RCC1L, RCC2, RCCD1, RCE1, RCHY1, RCL1, RCN1, RCN2, RCN3, RCOR1, RCOR2, RCOR3, RCVRN, RDH10, RDH11, RDH13, RDH14, RDH5, RDM1, RDX, REC8, RECK, RECQL,
RECQL4, RECQL5, REEP2, REEP3, REEP4, REEP5, REEP6, REG4, REL, RELA, RELB, RELCH, RELL1, RELL2, RELN, RELT, RENBP, REPIN1, REPS1, REPS2, RER1, RERE, RERG, RERGL, RESF1,
RESP18, REST, RETN, RETREG1, RETREG2, RETREG3, RETSAT, REV1, REV3L, REX1BD, REXO1, REXO2, REXO4, REXO5, RFC1, RFC2, RFC3, RFC4, RFC5, RFESD, RFFL, RFK, RFLNA, RFNG, RFPL2,
RFT1, RFTN1, RFWD3, RFX1, RFX2, RFX3, RFX4, RFX5, RFXANK, RFXAP, RGCC, RGL1, RGL2, RGL3, RGMA, RGMB, RGN, RGP1, RGPD8, RGS1, RGS10, RGS12, RGS14, RGS16, RGS19,
RGS2, RGS3, RGS4, RGS5, RGS6, RGS7, RGS9, RGS9BP, RHBDD1, RHBDD2, RHBDD3, RHBDF1, RHBDF2, RHBDL1, RHBDL3, RHCE, RHCG, RHEB, RHEBL1, RHEX, RHNO1, RHOA, RHOB, RHOBTB1, RHOBTB2,
RHOBTB3, RHOC, RHOD, RHOF, RHOG, RHOH, RHOQ, RHOT1, RHOT2, RHOV, RHPN1, RIBC1, RIBC2, RIC1, RIC8A, RIC8B, RICTOR, RIDA, RIF1, RIGI, RILP, RILPL1, RILPL2, RIMBP2, RIMKLA,
RIMKLB, RIMOC1, RIMS3, RIN1, RIN3, RING1, RINL, RINT1, RIOK1, RIOK2, RIOK3, RIOX1, RIOX2, RIPK1, RIPK2, RIPOR1, RIPOR2, RIPOR3, RIT1, RITA1, RLF, RLIG1, RLIM, RMC1, RMDN1,
RMDN3, RMI1, RMI2, RMND1, RMND5A, RMND5B, RMP64, RNASE11, RNASE4, RNASE7, RNASE9, RNASEH1, RNASEH2A, RNASEH2B, RNASEH2C, RNASEK, RNASEK-C17orf49, RNASEL, RNASET2, RND1, RND2, RND3, RNF10, RNF103, RNF11,
RNF111, RNF113A, RNF114, RNF115, RNF121, RNF122, RNF123, RNF125, RNF126, RNF128, RNF13, RNF130, RNF135, RNF138, RNF139, RNF14, RNF141, RNF144A, RNF144B, RNF145, RNF146, RNF149, RNF150, RNF152, RNF157,
RNF166, RNF167, RNF168, RNF169, RNF170, RNF175, RNF181, RNF182, RNF185, RNF187, RNF19A, RNF19B, RNF2, RNF20, RNF207, RNF208, RNF212, RNF213, RNF214, RNF215, RNF216, RNF217, RNF220, RNF224, RNF225,
RNF227, RNF24, RNF25, RNF26, RNF31, RNF32, RNF34, RNF38, RNF4, RNF40, RNF41, RNF43, RNF44, RNF5, RNF6, RNF7, RNF8, RNFT1, RNFT2, RNGTT, RNH1, RNLS, RNMT, RNPC3, RNPEP,
RNPEPL1, RNPS1, RO60, ROBO1, ROBO2, ROBO3, ROCK1, ROCK2, ROGDI, ROM1, ROMO1, ROPN1L, ROR1, ROR2, RORA, RORC, RP1L1, RP2, RP9, RPA1, RPA2, RPA3, RPAIN, RPAP1, RPAP2,
RPAP3, RPE, RPEL1, RPF1, RPF2, RPGR, RPGRIP1, RPGRIP1L, RPH3A, RPH3AL, RPIA, RPL10, RPL10A, RPL11, RPL12, RPL13, RPL13A, RPL14, RPL15, RPL17, RPL17-C18orf32, RPL18, RPL18A, RPL19, RPL21,
RPL22, RPL22L1, RPL23, RPL23A, RPL24, RPL26, RPL26L1, RPL27, RPL27A, RPL28, RPL29, RPL3, RPL30, RPL31, RPL32, RPL34, RPL35, RPL35A, RPL36, RPL36A, RPL36A-HNRNPH2, RPL36AL, RPL37, RPL37A, RPL38,
RPL39, RPL39L, RPL4, RPL41, RPL5, RPL6, RPL7, RPL7A, RPL7L1, RPL8, RPL9, RPLP0, RPLP1, RPLP2, RPN1, RPN2, RPP14, RPP21, RPP25L, RPP30, RPP38, RPP40, RPRD1A, RPRD1B, RPRD2,
RPRM, RPRML, RPS10, RPS10-NUDT3, RPS11, RPS12, RPS13, RPS14, RPS15, RPS15A, RPS16, RPS17, RPS18, RPS19, RPS19BP1, RPS2, RPS20, RPS21, RPS23, RPS24, RPS25, RPS26, RPS27, RPS27A, RPS27L,
RPS28, RPS29, RPS3, RPS3A, RPS4X, RPS4Y1, RPS5, RPS6, RPS6KA1, RPS6KA2, RPS6KA3, RPS6KA4, RPS6KA5, RPS6KB1, RPS6KB2, RPS6KC1, RPS6KL1, RPS7, RPS8, RPS9, RPSA, RPTOR, RPUSD1, RPUSD2, RPUSD3,
RPUSD4, RRAD, RRAGA, RRAGB, RRAGC, RRAGD, RRAS, RRAS2, RRBP1, RREB1, RRM1, RRM2, RRM2B, RRN3, RRP1, RRP12, RRP15, RRP1B, RRP36, RRP7A, RRP8, RRP9, RRS1, RSAD1, RSAD2,
RSBN1, RSBN1L, RSF1, RSL1D1, RSL24D1, RSPH1, RSPH14, RSPH3, RSPH4A, RSPH6A, RSPRY1, RSRC1, RSRC2, RSRP1, RSU1, RTBDN, RTCA, RTCB, RTEL1, RTEL1-TNFRSF6B, RTF1, RTF2, RTKN2, RTL10, RTL5,
RTL6, RTL8A, RTL8B, RTL8C, RTL9, RTN2, RTN3, RTN4, RTN4IP1, RTN4R, RTRAF, RTTN, RUBCN, RUFY1, RUFY2, RUFY3, RUFY4, RUMY1, RUMY2, RUNDC1, RUNDC3A, RUNDC3B, RUNX1, RUNX1T1, RUNX2,
RUNX3, RUSC1, RUSC2, RUSF1, RUVBL1, RUVBL2, RWDD1, RWDD2A, RWDD2B, RWDD3, RWDD4, RXFP1, RXFP4, RXRA, RXRB, RXRG, RXYLT1, RYBP, RYK, RYR3, S100A1, S100A10, S100A11, S100A13, S100A14,
S100A16, S100A2, S100A3, S100A4, S100A5, S100A6, S100PBP, S100Z, S1PR2, S1PR4, SAAL1, SAC3D1, SACK1A, SACK1D, SACK1E, SACK1F, SACK1G, SACK1H, SACM1L, SACS, SAE1, SAFB, SAFB2, SAG, SALL2,
SALL4, SAMD10, SAMD11, SAMD12, SAMD13, SAMD14, SAMD3, SAMD4A, SAMD4B, SAMD8, SAMD9, SAMHD1, SAMM50, SAMTOR, SANBR, SAP130, SAP18, SAP25, SAP30, SAP30BP, SAP30L, SAR1A, SAR1B, SARAF, SARDH,
SARM1, SARNP, SARS1, SARS2, SART1, SART3, SASH1, SASH3, SASS6, SAT1, SAT2, SATB1, SATB2, SATL1, SAV1, SAXO1, SAXO2, SAXO4, SAXO5, SAXO6, SAYSD1, SBDS, SBF1, SBF2, SBNO1,
SBNO2, SC5D, SCAF1, SCAF11, SCAF4, SCAF8, SCAI, SCAMP1, SCAMP2, SCAMP3, SCAMP4, SCAMP5, SCAND1, SCAND3, SCAP, SCAPER, SCARA3, SCARA5, SCARB1, SCARB2, SCARF1, SCD, SCFD1, SCFD2, SCG2,
SCG3, SCG5, SCGB1C2, SCGB1D2, SCGB2B2, SCGN, SCLT1, SCLY, SCMH1, SCML1, SCN1B, SCN3B, SCN4A, SCN4B, SCN5A, SCN8A, SCN9A, SCNM1, SCNN1A, SCNN1B, SCNN1D, SCNN1G, SCO1, SCO2, SCOC,
SCP2, SCPEP1, SCRIB, SCRN1, SCRN2, SCRN3, SCRT1, SCRT2, SCUBE1, SCUBE2, SCUBE3, SCX, SCYL1, SCYL2, SCYL3, SDAD1, SDC1, SDC2, SDC3, SDC4, SDCBP, SDCBP2, SDCCAG8, SDE2, SDF2,
SDF2L1, SDF4, SDHA, SDHAF1, SDHAF2, SDHAF3, SDHAF4, SDHB, SDHC, SDHD, SDK1, SDK2, SDR39U1, SDSL, SEC11A, SEC11C, SEC13, SEC14L1, SEC14L2, SEC14L4, SEC14L5, SEC16A, SEC16B, SEC22A, SEC22B,
SEC22C, SEC23A, SEC23B, SEC23IP, SEC24A, SEC24B, SEC24C, SEC24D, SEC31A, SEC61A1, SEC61A2, SEC61B, SEC61G, SEC62, SEC63, SECISBP2, SECISBP2L, SECTM1, SEH1L, SEL1L, SEL1L2, SEL1L3, SELENBP1, SELENOF, SELENOH,
SELENOI, SELENOK, SELENOM, SELENOO, SELENOS, SELENOT, SELENOV, SELENOW, SELPLG, SEM1, SEMA3B, SEMA3C, SEMA3D, SEMA3E, SEMA3F, SEMA3G, SEMA4A, SEMA4B, SEMA4C, SEMA4D, SEMA4F, SEMA4G, SEMA5A, SEMA6A, SEMA6B,
SEMA6C, SEMA6D, SEMA7A, SENP1, SENP2, SENP3, SENP3-EIF4A1, SENP5, SENP6, SENP7, SENP8, SEPHS1, SEPHS2, SEPSECS, SEPTIN1, SEPTIN10, SEPTIN11, SEPTIN12, SEPTIN2, SEPTIN3, SEPTIN4, SEPTIN5, SEPTIN7, SEPTIN8, SEPTIN9,
SERAC1, SERBP1, SERF2, SERGEF, SERHL2, SERINC3, SERINC4, SERINC5, SERP1, SERPINA11, SERPINB1, SERPINB8, SERPINB9, SERPINC1, SERPINE1, SERPINE2, SERPINF2, SERPINH1, SERPINI1, SERTAD1, SERTAD2, SERTAD3, SESN1, SESN2, SESN3,
SET, SETD1A, SETD2, SETD3, SETD4, SETD5, SETD6, SETD7, SETD9, SETDB1, SETDB2, SETMAR, SETX, SEZ6, SEZ6L, SEZ6L2, SF1, SF3A1, SF3A2, SF3A3, SF3B1, SF3B2, SF3B3, SF3B4, SF3B5,
SF3B6, SFI1, SFMBT1, SFMBT2, SFN, SFPQ, SFR1, SFRP2, SFRP4, SFSWAP, SFT2D1, SFT2D2, SFT2D3, SFTA2, SFXN1, SFXN2, SFXN3, SFXN4, SFXN5, SGCA, SGF29, SGIP1, SGK1, SGK2, SGK3,
SGMS1, SGMS2, SGO1, SGO2, SGPL1, SGPP1, SGSH, SGSM1, SGSM2, SGSM3, SGTA, SGTB, SH2B1, SH2B3, SH2D2A, SH2D3A, SH2D3C, SH2D4A, SH2D5, SH2D6, SH2D7, SH3BGR, SH3BGRL, SH3BGRL3, SH3BP1,
SH3BP2, SH3BP5, SH3BP5L, SH3D19, SH3GL1, SH3GL2, SH3GL3, SH3GLB1, SH3GLB2, SH3KBP1, SH3PXD2A, SH3RF1, SH3RF2, SH3TC1, SH3TC2, SH3YL1, SHANK1, SHANK2, SHARPIN, SHB, SHBG, SHC1, SHC2, SHC3, SHC4,
SHCBP1, SHCBP1L, SHE, SHF, SHFL, SHISA4, SHISA5, SHISA7, SHISAL2B, SHKBP1, SHLD1, SHLD2, SHLD3, SHMT1, SHMT2, SHOC1, SHOC2, SHPK, SHPRH, SHQ1, SHROOM1, SIAE, SIAH1, SIDT2, SIGIRR,
SIGLEC14, SIGLEC15, SIGLEC5, SIGLEC6, SIGLEC7, SIGMAR1, SIK2, SIK3, SIKE1, SIL1, SIM2, SIN3A, SIN3B, SINHCAF, SIPA1, SIPA1L1, SIPA1L3, SIRAL1, SIRAL2, SIRPB1, SIRT1, SIRT2, SIRT3, SIRT4, SIRT5,
SIRT6, SIRT7, SIT1, SIVA1, SIX1, SIX4, SIX5, SKA1, SKA2, SKA3, SKAP1, SKAP2, SKI, SKIC2, SKIC3, SKIC8, SKIDA1, SKIL, SKOR2, SKP1, SKP2, SLAIN1, SLAIN2, SLAMF7, SLAMF8,
SLBP, SLC10A7, SLC11A2, SLC12A2, SLC12A4, SLC12A5, SLC12A6, SLC12A7, SLC12A8, SLC12A9, SLC13A3, SLC14A1, SLC15A3, SLC15A4, SLC16A1, SLC16A10, SLC16A13, SLC16A3, SLC16A5, SLC16A6, SLC16A7, SLC17A2, SLC17A5, SLC17A7, SLC17A8
